Organism: Homo sapiens
Source: Harmonizome
curated annotations of genes with biological processes

## positive regulation of proteoglycan biosynthetic process
Any process that activates or increases the frequency, rate or extent of the chemical reactions and pathways resulting in the formation of proteoglycans, any glycoprotein in which the carbohydrate units are glycosaminoglycans. (Gene Ontology, GO_1902730)
Genes: CTNNB1, PXYLP1, SLC2A10, TCF7L2

## uroporphyrinogen III metabolic process
The chemical reactions and pathways involving uroporphyrinogen III, a precursor for synthesis of vitamin B12, chlorophyll, and heme in organisms that produce these compounds. (Gene Ontology, GO_0046502)
Genes: UROS

## chylomicron remnant clearance
The process in which a chylomicron remnant is removed from the blood via receptor-mediated endocytosis into liver cells and its constituent parts degraded. (Gene Ontology, GO_0034382)
Genes: APOC1, APOC2, APOC3, APOE, LIPC

## hydrogen peroxide biosynthetic process
The chemical reactions and pathways resulting in the formation of hydrogen peroxide (H2O2), a potentially harmful byproduct of aerobic cellular respiration which can cause damage to DNA. (Gene Ontology, GO_0050665)
Genes: ACOX1, CYBA, DUOX1, DUOX2, MAOB, SOD1

## mammary gland morphogenesis
The process in which anatomical structures of the mammary gland are generated and organized. Morphogenesis refers to the creation of shape. The mammary gland is a large compound sebaceous gland that in female mammals is modified to secrete milk. (Gene Ontology, GO_0060443)
Genes: CSF1R, PERP, SCRIB

## positive regulation of pro-B cell differentiation
Genes: NUDT21

## epithelial-mesenchymal cell signaling
Any process that results in the transfer of information from an epithelial cell to a mesenchymal cell where it is interpreted. (Gene Ontology, GO_0060684)
Genes: PDGFA, SHH

## regulation of lymphangiogenesis
Any process that modulates the frequency, rate or extent of lymphangiogenesis. (Gene Ontology, GO_1901490)
Genes: FOXC1, VASH1

## adhesion of symbiont to host
The attachment of a symbiont to its host via adhesion molecules, general stickiness etc., either directly or indirectly. The host is defined as the larger of the organisms involved in a symbiotic interaction. (Gene Ontology, GO_0044406)
Genes: HSPD1, ICAM1, NECTIN2, SCARB1

## eye pigment granule organization
A process that is carried out at the cellular level which results in the assembly, arrangement of constituent parts, or disassembly of intracellular pigment storage granules in the eye. (Gene Ontology, GO_0008057)
Genes: SHROOM2

## meiotic DNA repair synthesis
During meiosis, the synthesis of DNA proceeding from the broken 3' single-strand DNA end that uses the homologous intact duplex as the template. (Gene Ontology, GO_0000711)
Genes: SYCP1

## negative regulation of CD40 signaling pathway
Any process that stops, prevents or reduces the frequency, rate or extent of signaling via the CD40 signaling pathway. (Gene Ontology, GO_2000349)
Genes: SLAMF1, TNFAIP3

## protein localization to microtubule end
Genes: GAS2L1, GAS2L2

## hydrogen sulfide metabolic process
The chemical reactions and pathways involving hydrogen sulfide, H2S. (Gene Ontology, GO_0070813)
Genes: ETHE1, LOC102724560, MPST, VSIG2

## telomeric 3' overhang formation
The formation of the single stranded telomeric 3' overhang, a conserved feature that ranges in length from 12 nt in budding yeast to approximately 500 nt in humans. (Gene Ontology, GO_0031860)
Genes: ARTN, DCLRE1B, MRE11, RAD50

## positive regulation of translational termination
Any process that activates or increases the frequency, rate or extent of translational termination. (Gene Ontology, GO_0045905)
Genes: JMJD4

## negative regulation of stress granule assembly
Genes: STYXL1, USP32

## negative regulation of calcium-dependent cell-cell adhesion
Any process that stops, prevents, or reduces the frequency, rate or extent of calcium-dependent cell-cell adhesion. (Gene Ontology, GO_0046588)
Genes: FXYD5

## regulation of interleukin-3 production
Any process that modulates the frequency, rate, or extent of interleukin-3 production. (Gene Ontology, GO_0032672)
Genes: HAVCR2

## regulation of rRNA catabolic process
Genes: DDX49

## positive regulation of pro-T cell differentiation
Any process that activates or increases the frequency, rate or extent of pro-T cell differentiation. (Gene Ontology, GO_2000176)
Genes: ZBTB1

## glycine import into mitochondrion
Genes: SLC25A38

## hydrogen sulfide biosynthetic process
The chemical reactions and pathways resulting in the formation of hydrogen sulfide, H2S. (Gene Ontology, GO_0070814)
Genes: LOC102724560, MPST, VSIG2

## protein targeting to chloroplast
Genes: ANKRD10, ANKRD6, NRARP

## negative regulation of lysosome organization
Genes: FLCN, FNIP1, MTOR

## regulation of hydrogen peroxide metabolic process
Any process that modulates the frequency, rate or extent of the chemical reactions and pathways involving hydrogen peroxide. (Gene Ontology, GO_0010310)
Genes: HDAC6, NOXA1, NOXO1, RAC2, RNASE1

## protein localization to actin cytoskeleton
Genes: CTTNBP2NL, FILIP1, FILIP1L, LUZP1

## protein dealkylation
The removal of an alkyl group from a protein amino acid. An alkyl group is any group derived from an alkane by removal of one hydrogen atom. (Gene Ontology, GO_0008214)
Genes: KDM1A, PHF2, PPME1

## protein localization to secretory granule
Genes: SCG3

## regulation of CD4 production
Genes: ACOT8


Collection: GO Biological Process Annotations 2025
